Gene list: HECTD3
Species: Homo sapiens
Database: Harmonizome dataset NURSA Protein-Protein Interactions
Description: HECT domain containing E3 ubiquitin protein ligase 3. The protein encoded by this gene transfers ubiquitin from an E2 ubiquitin-conjugating enzyme to targeted substrates, leading to the degradation of those substrates. The encoded protein has been shown to transfer ubiquitin to TRIOBP to facilitate cell cycle progression, and to STX8. [provided by RefSeq, Dec 2012] (NCBI Entrez Gene Database, 79654)
Link: http://www.ncbi.nlm.nih.gov/gene/79654
Set type: interacting protein
Association: protein-protein associations by co-occurrence of proteins in complexes recovered using IP-MS
Measurement: protein complex by immuno-precipitation followed by mass spectrometry

Genes (15):
NIPBL CPD EIF3C KNL1 LIMS2 HMBOX1 RAB38 PHB1 WDHD1 CORO1C TIGD4 MDH1B MTUS1 CBLC CUEDC2
